Polyneuropathies
Homo sapiens, Harmonizome dataset HuGE Navigator Gene-Phenotype Associations

Set type: phenotype
Association: gene-phenotype associations by automated GWAS curation
Measurement: genetic association by text-mining

Genes (13):
ARHGEF10, BANK1, BLK, CD1A, CD1E, CNTN2, FCGR2A, FCGR2B, FCGR3A, GLA, HLA-DRB1, PMP22, PTPN22
